ZNF177 (zinc finger protein 177)
Homo sapiens, ChEA3, GTEx co-expression library

Content: the 300 genes whose expression follows the factor's most closely across GTEx samples

Co-expressed genes (300):
ZNF471, ZNF638, POGZ, ZNF135, MELTF-AS1, ZNF793, ZNF610, SCNN1D, ZFP28, TCEA2, IFT172, KCTD7, CEP290, ARHGAP33, ZNF248, ZNF415, UPF3A, KPNA5, LAS1L, DTX3, DMTF1, CAPRIN2, THOC1, GPBP1, ZNF334,
ZNF607, ZSCAN26, FAM228B, ATXN2, ZNF528, ZNF582-DT, ANKS3, ZBED8, ZFP2, RBM4B, IFT46, MICAL3, CLCN6, L3MBTL1, SLC27A1, ANKRD13B, ZSCAN18, PABPN1, ZNF781, SLC25A27, ZNF667-AS1, CTSF, AMZ2P1, ZNF709, ZFP90,
RABL2A, POMT1, ZNF529, LRRC37A3, CELF6, ASIC3, SOX12, PHC1, CROCCP3, TSC1, INPP5E, SAFB2, POLR1HASP, ZNF540, GPRASP1, ZNF404, TUBE1, DZIP3, INTU, DZIP1, ICA1L, DPY19L2P4, NINL, RAB28, ZDHHC17,
ZNF83, TDRP, GRM6, ZNF875, DNAJC27-AS1, IGDCC3, WDR48, GRIK5, IFT38, DNAJC18, PLD6, CCDC180, TMEM8B, FRS3, GPR173, PTDSS2, HLTF, ZNF285, GFOD3P, PPP1R3E, ZNF692, SYNE1, RABL2B, ABCB9, EHMT2,
ZNF780B, WDR55, C20orf96, KAT2A, ZNF512, MKRN7P, TSPYL2, APPBP2, HDAC6, NDUFA6-DT, CEP164, MPP2, PTOV1, SH2B1, S100PBP, CSRNP2, BLTP1, BBS1, ACD, RTL5, MATCAP1, CPLANE1, ZSCAN30, LUC7L3, CATSPER2,
ZFHX2, ZNF493, ZNF767P, C6orf47, ZNF596, VTI1A, INTS3, DENND6B, CPEB1, FAM153B, SEC31B, SPIN1, RNF215, CYP51A1-AS1, SPPL2A, PHF1, ZNF585A, ATAT1, PRICKLE3, FAM184A, RRP36, PBDC1, NLGN2, CLINT1, CFAP298,
ZNF302, CCDC154, SUGP2, CCDC148, SMG6, VPS25, SPTAN1, CDC42BPA, ZNF470, LRP2BP, ZNF599, INTS11, MOK, ARF6, ULK2, MAP3K12, ANKRD54, THYN1, CCDC66, SLF2, CDK9, GNL1, MORN1, EXTL3-AS1, DNAL1,
CIBAR1, NISCH, DDX54, ZNF483, AZIN2, TSC2, DPP3, MLX, SLC35A2, PMM2, APEX2, PCDHA2, EML5, FAM135B, ZNF251, SPEF2, SPACA6, LINC02018, INTS5, KLHL3, PURG, IQCK, CRAMP1, LMLN, FAM218A,
SNRNP70, CDK20, MIR9-3HG, SUPT7L, ZNF23, RADIL, STK36, CIC, AP2B1, CEP126, CCDC181, DGKE, ERCC3, GATD1, TNRC6C, TDRD6, ZNF559, BBIP1, C2CD5, ZNF732, PSME3, BRF1, ZNF594, CADM1, USP11,
TRPC1, GPSM1, LRRC49, STX16, VPS26C, RING1, CEP97, CFAP36, ATF2, ZNF226, PRRT2, PNMA1, C20orf203, PSIP1, RHOXF1, ENDOV, FAM153CP, SUGT1, ABI2, DIAPH1, ELF1, PNISR, HNRNPH3, TICAM1, ZFTRAF1,
SLC25A41, PGGT1B, ZMYM3, SQOR, LENG8, IRAK1, TRIM17, SMCR5, AGPAT1, TLCD5, PPP1CA, CCDC30, PCMTD2, NAALAD2, NAPEPLD, BBS5, SALL2, ETF1, IGIP, ATP6AP1L, AKAP8L, CHP1, TRMT2B, ZNF585B, BECN1,
ZNF569, ARPC2, BICD1, ASXL3, PIP5K1C, EZHIP, GALNT1, HNRNPAB, RBFADN, KCTD6, CHMP6, ZNF571-AS1, GABPB2, ARL3, ZNF391, ZNF518A, TLCD3B, IQCE, CEP162, RTCB, MAPK8IP3, C3orf18, GNB5, GDI1, ABT1
